# PMC11917426-ab-24-0547-Supplementary-Table-1.pdf-2-HNF4G_HNF4G

Organism: Homo sapiens
Source: Harmonizome dataset Rummagene Transcription Factor Associations 2026
Set type: transcription factor
Association: gene-transcription factor associations from automated text-mining of biomedical literature
Measurement: association by text-mining

Genes (14):
- ANKS1B (ankyrin repeat and sterile alpha motif domain containing 1B)
- ATP5MC2 (ATP synthase membrane subunit c locus 2)
- DBT (dihydrolipoamide branched chain transacylase E2)
- GALNT8 (polypeptide N-acetylgalactosaminyltransferase 8)
- GLG1 (golgi glycoprotein 1)
- GSG1 (germ cell associated 1)
- HNF4G (hepatocyte nuclear factor 4 gamma)
- JPH1 (junctophilin 1)
- KCNA6 (potassium voltage-gated channel subfamily A member 6)
- KITLG (KIT ligand)
- PPP1R12A (protein phosphatase 1 regulatory subunit 12A)
- SLC38A2 (solute carrier family 38 member 2)
- SMIM42 (small integral membrane protein 42)
- SNRPA (small nuclear ribonucleoprotein polypeptide A)

Study: PMC11917426
